positive regulation of macrophage derived foam cell differentiation
Canis lupus familiaris, Gene Ontology annotations

Any process that increases the rate, frequency or extent of macrophage derived foam cell differentiation. Macrophage derived foam cell differentiation is the process in which a macrophage acquires the specialized features of a foam cell. A foam cell is a type of cell containing lipids in small vacuoles and typically seen in atherosclerotic lesions, as well as other conditions.

Identifier: GO:0010744
Parent terms: is a regulation of macrophage derived foam cell differentiation; is a positive regulation of cell differentiation
Regulates: positively regulates macrophage derived foam cell differentiation
Aspect: biological process
Evidence codes: IEA electronic annotation

Genes annotated directly: involved in, IEA (11):
AGT, AGTR1, APOB, CD36, CSF1, CSF2, IL1B, MSR1, PLA2G3, PRKCH, TNF
